Set: magea1
Species: Homo sapiens
Database: Harmonizome dataset GeneRIF Biological Term Annotations
Description: melanoma antigen family A1. This gene is a member of the MAGEA gene family. The members of this family encode proteins with 50 to 80% sequence identity to each other. The promoters and first exons of the MAGEA genes show considerable variability, suggesting that the existence of this gene family enables the same function to be expressed under different transcriptional controls. The MAGEA genes are clustered at chromosomal location Xq28. They have been implicated in some hereditary disorders, such as dyskeratosis congenita. [provided by RefSeq, Jul 2008] (NCBI Entrez Gene Database, 4100)
Set type: biological term
Association: gene-biological term associations from literature-supported statements describing functions of genes
Measurement: association by literature curation

Genes (7):
- CTAG1B (cancer/testis antigen 1B)
- CTAG2 (cancer/testis antigen 2)
- DNMT1 (DNA methyltransferase 1)
- GAGE1 (G antigen 1)
- MAGEA1 (MAGE family member A1)
- MAGEA3 (MAGE family member A3)
- MLH1 (mutL homolog 1)
